Organism: Mus musculus
Source: Alliance of Genome Resources disease annotations
Evidence codes: IEA electronic annotation

Associated genes (3):
- Kras (Kras proto-oncogene, GTPase): implicated via orthology, IEA based on KRAS (Hsa)
- Ccr2 (C-C motif chemokine receptor 2): marker via orthology, IEA based on CCR2 (Hsa)
- Pdgfra (platelet derived growth factor receptor, alpha polypeptide): implicated via orthology, IEA based on PDGFRA (Hsa)

Disease: myeloid sarcoma
An extramedullary tumor of immature MYELOID CELLS or MYELOBLASTS. Granulocytic sarcoma usually occurs with or follows the onset of ACUTE MYELOID LEUKEMIA.
Identifier: DOID:8683
Synonyms: Chloroma; chloromas; Extramedullary Myeloid Cell Tumor; extramedullary myeloid tumor; Granulocytic Sarcoma; Granulocytic Sarcomas
Parent terms: is a sarcoma; is a hematologic cancer; is a myeloid leukemia
